# decreased diameter of tibia

Organism: Mus musculus
Source: Mouse Genome Informatics, Mammalian Phenotype annotations of single-gene genotypes

reduced width of the cross-sectional distance that extends from one lateral edge of the tibia, through its center and to the opposite lateral edge

Genes whose perturbation gives this phenotype (7):
- P2rx7 (purinergic receptor P2X, ligand-gated ion channel, 7): P2rx7<tm1Gab>/P2rx7<tm1Gab> PMID:14761980
- Runx2 (runt related transcription factor 2): Runx2<tm1Kish>/Runx2<tm1Kish> PMID:10593408
- Lrp5 (low density lipoprotein receptor-related protein 5): Lrp5<tm1Jsak>/Lrp5<tm1Jsak> PMID:12509515
- Cant1 (calcium activated nucleotidase 1): Cant1<tm1.2Aros>/Cant1<tm1.2Aros> PMID:30439444
- Egr2 (early growth response 2): Egr2<tm1Pch>/Egr2<tm1Pch> PMID:8565822
- M14104Asr: M14104Asr/M14104Asr<+> PMID:18063435
- Klf10 (Kruppel-like transcription factor 10): Klf10<tm1Sub>/Klf10<tm1Sub> PMID:16876494

Identifier: MP:0008156
Synonyms: decreased outer diameter of tibia; decreased periosteal diameter of tibia; reduced diameter of tibia; reduced outer diameter of tibia; reduced periosteal diameter of tibia; thin tibia
Parent terms: is a abnormal tibia morphology; is a decreased diameter of long bones
